GO term: monounsaturated fatty acid biosynthetic process
Species: Escherichia coli K-12
Database: Gene Ontology annotations
Description: The chemical reactions and pathways resulting in the formation of monounsaturated fatty acid.
Identifier: GO:1903966
Synonyms: monounsaturated fatty acid anabolism; monounsaturated fatty acid biosynthesis; monounsaturated fatty acid formation; monounsaturated fatty acid synthesis
Parent terms: is a fatty acid biosynthetic process
Aspect: biological process
Evidence codes: IMP mutant phenotype

Genes annotated directly (2):
- fabB (3-oxoacyl-): acts upstream of or within, IMP PMID:4901354
- fabF (3-oxoacyl-): acts upstream of or within, IMP PMID:6988423
